Organism: Homo sapiens
Source: Enrichr library GO Biological Process 2026
Set type: genes annotated to a Gene Ontology biological process
Resource: http://www.geneontology.org/

Genes (10):
DBX1, DRAXIN, FOXN4, ISL1, LHX1, MDGA1, MDGA2, SOX13, SOX6, ZC4H2

Set: Cell Differentiation in Spinal Cord (GO:0021515)
